GO0031519 pcg protein complex
Mus musculus, miEAA, miRWalk GO mature

microRNAs (13):
mmu-let-7b-5p mmu-miR-125a-5p mmu-miR-15a-5p mmu-miR-17-5p mmu-miR-181a-5p mmu-miR-181b-5p mmu-miR-200b-3p mmu-miR-29a-3p mmu-miR-29b-3p mmu-miR-29c-3p mmu-miR-425-5p mmu-miR-7b-5p mmu-miR-9-5p
